# regulation of neurogenesis (GO:0050767)

Organism: Caenorhabditis elegans
Source: WormEnrichr library GO Biological Process 2018
Set type: genes annotated to a Gene Ontology biological process

Genes (16):
cmk-1, egl-43, exc-7, ham-2, hda-4, hlh-14, hlh-25, hlh-27, hlh-3, kpc-1, lin-22, pag-3, tax-2, tax-4, ttx-3, unc-75
